Organism: Mus musculus
Source: miEAA, miRBase Cluster precursor

microRNAs (2):
mmu-mir-7229, mmu-mir-7230

microRNA set: chr5 113324493 113337645
